Organism: Danio rerio
Source: Alliance of Genome Resources disease annotations
Evidence codes: IEA electronic annotation

Associated genes (1):
- sumo1 (small ubiquitin like modifier 1): implicated via orthology, IEA based on SUMO1 (Hsa)

Disease: orofacial cleft 10
An orofacial cleft that has material basis in mutation in the SUMO1 gene on chromosome 2q33.
Identifier: DOID:0080403
Synonyms: nonsyndromic cleft lip with or without cleft palate 10; OFC10
Parent terms: is a orofacial cleft
